microRNA set: determination of heart left/right asymmetry
Species: Mus musculus
Database: miEAA, miRPathDB GO Biological process mature

microRNAs (2):
mmu-miR-133a-3p, mmu-miR-133b-3p
